Transcription factor: FOXR2 (forkhead box R2)
Species: Homo sapiens
Database: ChEA3 tissue library, retina
Content: genes co-expressed with the factor in samples of this tissue

Co-expressed genes (300):
PABPC1P13, VN1R32P, RP4-552O12.1, RP11-550C4.4, VN1R78P, RP11-521F1.1, IGKV2D-18, OR5AN2P, MTCO3P1, CTD-2593A12.2, RP11-109M19.4, OR4D8P, AC009491.1, OR4A10P, SGO1P2, TOMM22P4, RP11-31A23.1, CST4, OR10A7, CXorf66, MTND2P16, CES5A, OR10J3, IGHV3OR16-12, IGKV2D-26,
OR4C12, CD3E, OR9L1P, KIR2DL4, SLC26A5, MICOS10P4, RP1-276J11.3, MTND4P1, OR4A3P, SIGLEC29P, OFD1P6Y, RP11-449D8.3, DLGAP5P1, RP11-114N19.5, AC112229.1, WFDC10A, MTND6P1, TSPY10, MTND4P20, MTND1P27, RP11-597K23.1, MTCYBP27, OR7E145P, WARS2P1, RPL21P107,
RP11-600G3.1, RP11-56P9.8, AC018717.2, ENTHD1, OR6N2, ZNF736P1Y, PRR21, ACOD1, RP11-719N22.1, OR4E1, MTND4P4, LY86, RP11-42I10.3, RAB9AP4, SNRPGP20, RP11-480G7.3, MTND5P21, OR2G1P, HNRNPA3P7, MTND2P20, MYL6P5, OR4C10P, SLC17A1, OR9I2P, OR11J5P,
RPL23AP54, OR52J3, DEFB132, OR6V1, PEX12P1, ELMO2P1, RP11-505K1.1, CTD-2272G21.3, LMO2, CTD-3145H4.1, HNRNPA1P64, FPR3, KIF18BP1, ZNF725P, KIR2DL5B, TPT1P3, DGAT2L6, RP11-186O14.7, OR4K11P, OR4P4, OR7E96P, OR10K1, MTND1P2, RPL7L1P4, MTND2P32,
OR12D3, MTND2P23, MTCYBP29, CXCL9, RP11-107P7.6, RP11-393K12.4, MTCO1P18, ZP4, BPIFA1, OR4P1P, OR1E3, RP3-522P13.2, CDY3P, RP4-576H24.2, OR10H4, OR4A9P, OR7E83P, GAGE12E, RP4-592A1.4, MTCO2P7, OR7E160P, MTND3P22, MTND5P25, C8B, LCP2,
ALOX15P2, NF1P1, CLEC12A, MTATP6P14, MTCYBP13, SSX7, SUMO1P1, RP11-33E15.1, AC009541.1, RP3-407E4.3, ACTR3BP2, CTD-2535P7.2, RBMY1HP, TPM3P6, SERPINA7, RP11-78H18.2, OR52D1, OR6C4, OR5M13P, OR52N1, MTND1P16, HNRNPA1P24, MTATP6P7, YPEL5P1, AC019185.3,
RP11-40H19.1, OR2G3, RP11-42O15.2, RP1-229K20.9, OR5AL2P, VWF, RP11-632K21.7, RP11-118B18.3, CCER1, RP11-282M16.1, SHROOM4, MTCO2P5, ARHGEF15, MTND6P17, AC012078.2, AC104076.2, SMARCE1P2, AE000660.4, RP11-274E7.1, RP11-702C7.2, ICE2P2, MTND5P10, RP11-468N14.6, OR4A48P, ATP5MFP3,
RP11-1217F2.18, UGT2B27P, MTCO1P47, WNT8B, OR2W1, MTND4LP5, ADGRF5, OR6K6, TTTY25P, RAB9AP5, ANKRD26P2, RP11-986E7.2, RPS29P24, ZFP36, OR6C65, OR8D1, MYL6P3, PECAM1, MTCYBP17, RP11-454K7.2, CTD-2325K12.1, NXPE1, PRR23D1, AC006499.5, OR7G2,
RP1-69B13.2, LEP, TRIM64C, CYP2C58P, F8, WFDC9, CRPP1, HSD3BP2, PGBD4P1, OR2M5, RP11-25J3.2, OR52U1P, MUC7, TAS2R16, IL23R, AC108938.3, CYP2C44, LYZ, LIN28AP2, XXBAC-BPG13B8.11, GOLGA6L22, TRIM48, GPX5, HMGB3P7, OAS2,
UBE2V1P12, TRAT1, MTND2P2, OR51F4P, EMCN, RP11-200A13.3, MRPS33P4, AC062016.2, RP11-322A17.3, OR8I2, OR56A1, IGHVIII-20-2, OR51G2, HLA-DRB3, CYP2AC1P, RP11-344L13.1, OR1D4, RP11-567B20.1, RPL23P11, RP11-521C20.1, CD93, KRTAP24-1, OR4E2, NMUR2, RP11-1217F2.9,
SERPINA7P1, HLA-DMB, OR52X1P, OR2T5, AC006326.3, ZNF733P, OR11H4, ZNF366, BECN1P2, KIR2DS3, RP11-757O6.7, MTND1P24, OR6B1, OR11H1, ACTR3BP5, TRAV1-1, TCHHL1, CDH5, OR5D16, RP11-90K18.1, RAMP2, SLC13A1, RP11-75N20.2, OR56A3, IL38,
OR4K1, RP11-498E11.2, DRC5, CMA1, MTND4P21, OR9G4, RP11-460E7.8, OR2K2, RP11-313E19.1, RP11-341G2.3, CTA-246H3.8, AHCYP3, ELOCP18, RP11-707M1.9, RP11-111A24.1, SPAM1, OR52J2P, OR8K1, CTB-88F18.4, OR52M2P, RPS3AP23, NR5A2, HMGN2P24, MTCO3P28, PSAT1P2
